Organism: Danio rerio
Source: Gene Ontology annotations
Aspect: biological process
Evidence codes: IBA biological aspect of ancestor; IEA electronic annotation; ISS sequence or structural similarity

Genes annotated directly (6):
- gphnb (gephyrin b): involved in, IEA; IBA
- mocos (molybdenum cofactor sulfurase): involved in, IEA; ISS
- mocs3 (molybdenum cofactor synthesis 3): involved in, ISS; IEA
- mocs1 (molybdenum cofactor synthesis 1): involved in, IEA; IBA
- gphna (gephyrin a): involved in, IEA; IBA
- mocs2 (molybdenum cofactor synthesis 2): involved in, IEA

GO term: Mo-molybdopterin cofactor biosynthetic process
The chemical reactions and pathways resulting in the formation of the Mo-molybdopterin cofactor, essential for the catalytic activity of some enzymes. The cofactor consists of a mononuclear molybdenum (Mo) ion coordinated by one or two molybdopterin ligands.
Identifier: GO:0006777
Synonyms: Mo-molybdopterin cofactor anabolism; Mo-molybdopterin cofactor biosynthesis; Mo-molybdopterin cofactor formation; Mo-molybdopterin cofactor synthesis; Moco biosynthesis; Moco biosynthetic process
Parent terms: is a Mo-molybdopterin cofactor metabolic process; is a molybdopterin cofactor biosynthetic process
